epithelial layer of cervix uteri
Mus musculus, Alliance of Genome Resources curated wild-type expression

Identifier: EMAPA:29929
Parent terms: is a uterus epithelium; part of cervix uteri
Child terms with annotated genes: cervix uteri squamous epithelium (2)
Aspect: anatomical structure

Genes expressed here (18):
- Adipor2 (adiponectin receptor 2): (TS28, knock-in reporter)
- Brd2 (bromodomain containing 2): (TS28, RNA in situ) PMID:9811568
- Celsr2 (cadherin, EGF LAG seven-pass G-type receptor 2): (TS28, knock-in reporter)
- Esrra (estrogen related receptor, alpha): (TS28, knock-in reporter)
- Fzd10 (frizzled class receptor 10): (TS28, knock-in reporter)
- Gabrp (gamma-aminobutyric acid type A receptor subunit pi): (TS28, knock-in reporter)
- Lats2 (large tumor suppressor 2): (TS28, knock-in reporter)
- Lmbr1l (limb region 1 like): (TS28, knock-in reporter)
- Mapkapk2 (MAP kinase-activated protein kinase 2): (TS28, knock-in reporter)
- Mtmr1 (myotubularin related protein 1): (TS28, knock-in reporter)
- Mtmr2 (myotubularin related protein 2): (TS28, knock-in reporter)
- Muc5b (mucin 5, subtype B, tracheobronchial): (TS28, knock-in reporter) PMID:28294161; (TS28, immunohistochemistry) PMID:28294161
- Ppard (peroxisome proliferator activator receptor delta): (TS28, knock-in reporter)
- Ppm1g (protein phosphatase 1G (formerly 2C), magnesium-dependent, gamma isoform): (TS28, knock-in reporter)
- Psap (prosaposin): (TS28, RNA in situ) PMID:7992842
- Tgfbr1 (transforming growth factor, beta receptor I): (TS28, knock-in reporter)
- Tmprss13 (transmembrane protease, serine 13): (TS28, knock-in reporter)
- Trp63 (transformation related protein 63): (TS28, immunohistochemistry) PMID:15922574

Further genes annotated to more specific terms (2):
Atp6v0a4, Atp6v1f
